Decreased Salivation MP:0000623
Mus musculus, Enrichr library MGI Mammalian Phenotype Level 4 2024

Set type: genes associated with a phenotype
Resource: http://www.informatics.jax.org/

Genes (15):
Aqp5 Bbs2 Bbs4 Chrm3 Chrm5 E2f1 Fgf10 Il2 Il2ra Nkx3-1 Oprk1 Id3 Slc12a2 Slc9a1 Trpc1
